Organism: Candida parapsilosis CDC317
Source: Gene Ontology annotations
Aspect: molecular function
Evidence codes: IEA electronic annotation

Genes annotated directly: enables, IEA (5):
CPAR2_210230, CPAR2_601970, LIP1, LIP7, LIP2

GO term: triacylglycerol lipase activity
Catalysis of the reaction: a triacylglycerol + H2O = a diacylglycerol + a fatty acid + H+.
Identifier: GO:0004806
Synonyms: TAG activity; triglyceride lipase activity
Parent terms: is a lipase activity; is a carboxylic ester hydrolase activity
